# DBF4

Organism: Homo sapiens
Source: Harmonizome dataset Pathway Commons Protein-Protein Interactions
Set type: interacting protein
Association: protein-protein associations from low-throughput or high-throughput protein-protein interaction data
Measurement: association by data aggregation

DBF4 zinc finger.  (NCBI Entrez Gene Database, 10926)

Genes (32):
- ATM (ATM serine/threonine kinase)
- ATR (ATR checkpoint kinase)
- ATRIP (ATR interacting protein)
- BRCA1 (BRCA1 DNA repair associated)
- CDC7 (cell division cycle 7)
- CDK2 (cyclin dependent kinase 2)
- CHAF1A (chromatin assembly factor 1 subunit A)
- CHEK2 (checkpoint kinase 2)
- DAXX (death domain associated protein)
- E2F1 (E2F transcription factor 1)
- MCM2 (minichromosome maintenance complex component 2)
- MCM3 (minichromosome maintenance complex component 3)
- MCM4 (minichromosome maintenance complex component 4)
- MCM5 (minichromosome maintenance complex component 5)
- MCM6 (minichromosome maintenance complex component 6)
- MCM7 (minichromosome maintenance complex component 7)
- MEN1 (menin 1)
- NAA38 (N-alpha-acetyltransferase 38, NatC auxiliary subunit)
- ORC1 (origin recognition complex subunit 1)
- ORC2 (origin recognition complex subunit 2)
- ORC3 (origin recognition complex subunit 3)
- ORC4 (origin recognition complex subunit 4)
- ORC5 (origin recognition complex subunit 5)
- ORC6 (origin recognition complex subunit 6)
- POLA1 (DNA polymerase alpha 1, catalytic subunit)
- POLA2 (DNA polymerase alpha 2, accessory subunit)
- POLE (DNA polymerase epsilon, catalytic subunit)
- POLE2 (DNA polymerase epsilon 2, accessory subunit)
- PRIM1 (DNA primase subunit 1)
- PRIM2 (DNA primase subunit 2)
- RAD18 (RAD18 E3 ubiquitin protein ligase)
- TAF1 (TATA-box binding protein associated factor 1)

Link: http://www.ncbi.nlm.nih.gov/gene/10926
